cerebral arteriopathy, autosomal dominant, with subcortical infarcts and leukoencephalopathy, type 2
Homo sapiens, GenCC gene-disease validity submissions

Identifier: MONDO:0014768

Genes (1):
- HTRA1 (HtrA serine peptidase 1): strong (autosomal dominant, Genomics England PanelApp); strong (autosomal dominant, Labcorp Genetics (formerly Invitae)) PMID:26063658 PMID:27164673; strong (autosomal dominant, PanelApp Australia) PMID:19387015 PMID:29895533
